GO term: dorsal spinal cord interneuron posterior axon guidance
Species: Xenopus laevis
Database: Gene Ontology annotations
Description: The process in which the migration of an axon growth cone of a dorsal spinal cord interneuron is directed to a specific target site in the posterior direction along the anterior-posterior body axis in response to a combination of attractive and repulsive cues. The anterior-posterior axis is defined by a line that runs from the head or mouth of an organism to the tail or opposite end of the organism.
Identifier: GO:0097379
Parent terms: is a anterior/posterior axon guidance; is a dorsal spinal cord interneuron axon guidance
Aspect: biological process
Evidence codes: ISS sequence or structural similarity

Genes annotated directly (1):
- lhx1.L (LIM homeobox 1 L homeolog): acts upstream of or within, ISS
